Organism: Homo sapiens
Source: Enrichr library Virus-Host PPI P-HIPSTer 2020
Set type: human proteins that interact, or are predicted to interact, with a virus or viral protein
Resource: http://phipster.org/

Genes (59):
- EGFR (epidermal growth factor receptor)
- YWHAE (tyrosine 3-monooxygenase/tryptophan 5-monooxygenase activation protein epsilon)
- PGR (progesterone receptor)
- CD8A (CD8 subunit alpha)
- TNFSF11 (TNF superfamily member 11)
- SFN (stratifin)
- TNFSF4 (TNF superfamily member 4)
- CD40LG (CD40 ligand)
- FLT1 (fms related receptor tyrosine kinase 1)
- LTA (lymphotoxin alpha)
- TNFSF15 (TNF superfamily member 15)
- RXRA (retinoid X receptor alpha)
- ESR2 (estrogen receptor 2)
- FASLG (Fas ligand)
- BTLA (B and T lymphocyte associated)
- VCAM1 (vascular cell adhesion molecule 1)
- PFAS (phosphoribosylformylglycinamidine synthase)
- VDR (vitamin D receptor)
- RARA (retinoic acid receptor alpha)
- STAT3 (signal transducer and activator of transcription 3)
- YWHAG (tyrosine 3-monooxygenase/tryptophan 5-monooxygenase activation protein gamma)
- YWHAH (tyrosine 3-monooxygenase/tryptophan 5-monooxygenase activation protein eta)
- KIR3DS1 (killer cell immunoglobulin like receptor, three Ig domains and short cytoplasmic tail 1)
- SRC (SRC proto-oncogene, non-receptor tyrosine kinase)
- ELAVL1 (ELAV like RNA binding protein 1)
- TNFSF13 (TNF superfamily member 13)
- CD28 (CD28 molecule)
- NR3C1 (nuclear receptor subfamily 3 group C member 1)
- TNFRSF11A (TNF receptor superfamily member 11a)
- B2M (beta-2-microglobulin)
- TTN (titin)
- THRA (thyroid hormone receptor alpha)
- GRB2 (growth factor receptor bound protein 2)
- CD40 (CD40 molecule)
- TNFSF14 (TNF superfamily member 14)
- YWHAZ (tyrosine 3-monooxygenase/tryptophan 5-monooxygenase activation protein zeta)
- CBX3 (chromobox 3)
- LILRB1 (leukocyte immunoglobulin like receptor B1)
- CBX5 (chromobox 5)
- FN1 (fibronectin 1)
- LILRB2 (leukocyte immunoglobulin like receptor B2)
- PDGFRB (platelet derived growth factor receptor beta)
- TNF (tumor necrosis factor)
- STAT1 (signal transducer and activator of transcription 1)
- YWHAQ (tyrosine 3-monooxygenase/tryptophan 5-monooxygenase activation protein theta)
- ATM (ATM serine/threonine kinase)
- TNFRSF1A (TNF receptor superfamily member 1A)
- CBX1 (chromobox 1)
- PPARG (peroxisome proliferator activated receptor gamma)
- C1QA (complement C1q A chain)
- TNFRSF4 (TNF receptor superfamily member 4)
- CNTN2 (contactin 2)
- AR (androgen receptor)
- YWHAB (tyrosine 3-monooxygenase/tryptophan 5-monooxygenase activation protein beta)
- NR0B2 (nuclear receptor subfamily 0 group B member 2)
- ARHGEF4 (Rho guanine nucleotide exchange factor 4)
- ESR1 (estrogen receptor 1)
- NR4A1 (nuclear receptor subfamily 4 group A member 1)
- TNFSF10 (TNF superfamily member 10)

Gene list: Human betaherpesvirus 5 membrane glycoprotein UL144 (gene: UL144)
